positive regulation of fat cell proliferation
Mus musculus, Gene Ontology annotations

Any process that activates or increases the rate or extent of fat cell proliferation.

Identifier: GO:0070346
Synonyms: positive regulation of adipocyte proliferation; positive regulation of adipose cell proliferation; up regulation of fat cell proliferation; up-regulation of fat cell proliferation; upregulation of fat cell proliferation
Parent terms: is a positive regulation of cell population proliferation; is a regulation of fat cell proliferation
Regulates: positively regulates fat cell proliferation
Child terms with annotated genes: positive regulation of brown fat cell proliferation (1); positive regulation of white fat cell proliferation (2)
Aspect: biological process
Evidence codes: IEA electronic annotation; ISO sequence orthology

Genes annotated directly (1):
- Pid1 (phosphotyrosine interaction domain containing 1): involved in, IEA; ISO

Further genes annotated to more specific terms (3):
Fgf10 Fgf16 Vstm2a
